Disease: familial erythrocytosis 6
Species: Homo sapiens
Database: Alliance of Genome Resources disease annotations
Description: A primary polycythemia characterized by high oxygen affinity hemoglobin and compensatory polycythemia that has material basis in heterozygous mutation in HBB on chromosome 11p15.4.
Identifier: DOID:0111632
Synonyms: beta-globin type erythrocytosis; beta-globin type polycythemia; ECYT6; erythrocytosis 6
Parent terms: is a primary polycythemia
Evidence codes: IAGP association of genotype and phenotype

Associated genes (1):
- HBB (hemoglobin subunit beta): implicated, IAGP
